meningovascular neurosyphilis
Homo sapiens, Harmonizome dataset DISEASES Text-mining Gene-Disease Association Evidence Scores

A tertiary neurosyphilis that results_in inflammation located_in arteries of the brain or located_in arteries of spinal cord. The infection has_symptom headache, has_symptom neck stiffness, has_symptom dizziness, has_symptom behavioral abnormalities, has_symptom poor concentration, has_symptom memory loss, has_symptom lassitude, has_symptom insomnia, has_symptom blurred vision, has_symptom weakness and wasting of shoulder-girdle and arm muscles, has_symptom slowly progressive leg weakness with urinary or fecal incontinence or both, and has_symptom paralysis of the legs due to thrombosis of spinal arteries. (Human Disease Ontology, DOID_0050491)

Set type: disease
Association: gene-disease associations from automated text-mining of biomedical literature
Measurement: association by text-mining

Genes (2):
- MBP (myelin basic protein)
- CD79A (CD79a molecule)
